Organism: Drosophila melanogaster
Source: Alliance of Genome Resources disease annotations
Evidence codes: IEA electronic annotation

Associated genes (6):
- Utx (Utx histone demethylase): implicated via orthology, IEA based on KDM6A (Hsa)
- Sf3b1 (Splicing factor 3b subunit 1): implicated via orthology, IEA based on HSH155 (Sce)
- Arp53D (Actin-related protein 53D): marker via orthology, IEA based on ACTL7A (Hsa)
- btl (breathless): marker via orthology, IEA based on FGFR3 (Hsa)
- CAH1 (Carbonic anhydrase 1): marker via orthology, IEA based on Ca2 (Rno); IEA based on CA2 (Hsa)
- htl (heartless): marker via orthology, IEA based on FGFR3 (Hsa)

Disease: bladder urothelial carcinoma
A bladder carcinoma that has material basis in transitional cells located in the lining of the bladder.
Identifier: DOID:4006
Parent terms: is a transitional cell carcinoma; is a bladder carcinoma
